regulation of ventricular cardiac muscle cell action potential
Gallus gallus, Gene Ontology annotations

Any process that modulates the frequency, rate or extent of action potential creation, propagation or termination in a ventricular cardiac muscle cell contributing to the regulation of its contraction. This typically occurs via modulation of the activity or expression of voltage-gated ion channels.

Identifier: GO:0098911
Parent terms: is a regulation of cardiac muscle cell contraction; is a regulation of cardiac muscle cell action potential
Regulates: regulates ventricular cardiac muscle cell action potential
Aspect: biological process
Evidence codes: IEA electronic annotation

Genes annotated directly: involved in, IEA (9):
CACNA1C, CAV1, CTNNA3, DLG1, DSG2, DSP, JUP, PKP2, RYR2
